# uterine fibroid

Organism: Danio rerio
Source: Alliance of Genome Resources disease annotations
Evidence codes: IEA electronic annotation

An uterine benign neoplasm derived from the smooth muscle layer of the uterus.

Associated genes (15):
- col4a2 (collagen, type IV, alpha 2): marker via orthology, IEA based on COL4A2 (Hsa)
- bet1l (Bet1 golgi vesicular membrane trafficking protein like): implicated via orthology, IEA based on BET1L (Hsa)
- gstm.1 (glutathione S-transferase mu, tandem duplicate 1): implicated via orthology, IEA based on GSTM5 (Hsa)
- gstm.2 (glutathione S-transferase mu tandem duplicate 2): implicated via orthology, IEA based on GSTM5 (Hsa)
- tnrc6bb.1 (trinucleotide repeat containing adaptor 6Bb.1): implicated via orthology, IEA based on TNRC6B (Hsa)
- dapk1 (death associated protein kinase 1): implicated via orthology, IEA based on DAPK1 (Hsa)
- col4a1 (collagen, type IV, alpha 1): marker via orthology, IEA based on COL4A1 (Hsa)
- nuak1a (NUAK family, SNF1-like kinase, 1a): implicated via orthology, IEA based on NUAK1 (Hsa)
- irs1 (insulin receptor substrate 1): marker via orthology, IEA based on IRS1 (Hsa)
- opcml (opioid binding protein/cell adhesion molecule-like): marker via orthology, IEA based on NTM (Hsa)
- col6a3 (collagen, type VI, alpha 3): marker via orthology, IEA based on COL6A3 (Hsa)
- ada (adenosine deaminase): implicated via orthology, IEA based on ADA (Hsa)
- tnrc6ba (trinucleotide repeat containing adaptor 6Ba): implicated via orthology, IEA based on TNRC6B (Hsa)
- tsc2 (TSC complex subunit 2): implicated via orthology, IEA based on Tsc2 (Mmu)
- nuak1b (NUAK family, SNF1-like kinase, 1b): implicated via orthology, IEA based on NUAK1 (Hsa)

Further genes annotated to more specific terms (1):
bcl2l1

Identifier: DOID:13223
Synonyms: leiomyoma of corpus uteri; plexiform leiomyoma; UL; uterine fibroids; uterine leiomyoma; uterus fibroma
Parent terms: is a fibroma; is a uterine benign neoplasm; is a leiomyoma
Child terms with annotated genes: subserous uterine fibroid (2); uterus interstitial leiomyoma (1)
